Organism: Homo sapiens
Source: ChEA3 tissue library, ovary
Content: genes co-expressed with the factor in samples of this tissue

Co-expressed genes (300):
NAPB, MTCO1P46, ART4, RP11-473P24.2, RP11-511I11.2, HTR1DP1, RP11-1110J8.1, BPIFB9P, SLC5A11, ADAM3B, NDST3, OR11I1P, HSPD1P5, RP11-32B5.2, OR1S1, FAM217A, RP4-734P14.4, RP11-700P18.2, AC003080.4, CTC-344H19.6, CDNF, VPS35P1, MTCYBP22, OR2A3P, RPS2P45,
RP11-162A12.3, PIWIL2, CEACAMP4, KB-67B5.12, RP11-93H10.1, RP11-602M11.4, CCNJP1, AQP4, NUCLEOLINP2, RP11-48L13.1, WIZP1, KLRC4, CD46P1, VDAC1P4, PRAMEF32P, RPS12P27, GLULP5, RSU1P2, C17orf78, RBMXL2, SHMT1P1, ASS1P10, MAGEB6, SIGLEC6, RP11-344P13.3,
MICD, RP3-355L5.3, RP11-615I2.3, OR13A1, TGIF1P1, RP11-335E14.1, FUT5, HMGN2P28, KRT18P62, RPL7P40, SPDYE12, CCDC158, TRBV7-7, PRSS37, PSMC1P7, RP11-6L6.2, REXO1L3P, RP11-809H16.3, RPS2P4, RPL14P5, TMCC1P1, KLHL34, GOLGA8Q, CTC-448F2.6, SCN7A,
PRKAG3, AC004076.7, ACTG1P17, CTD-2544L4.1, RNASE3, RP11-540B6.2, ZNF551, XXBAC-B33L19.15, OR5H8, GAPDHP52, RPL21P41, TMCO2, RP11-286H14.4, DLEC1, FBXL13, STPG4, CTD-3105H18.16, AC098614.2, MS4A15, FAM9B, USF3, ZDHHC4P1, TRBV25-1, AC003989.4, AC073551.1,
FEM1AP2, SUMO2P6, REXO1L10P, RP11-747H7.1, FRG2KP, GRPR, PDZD9, LRRC37A7P, RP11-526A4.1, RPRD1B, SLC2A14, RP11-207F8.1, GYG1P1, HNRNPA1P5, TET2, TSPYL6, BOLA2P1, ZFP28, OR6A2, CTD-2302E22.1, OR13I1P, IFNA6, PHB1P4, ZKSCAN3, FAM86JP,
GS1-388B5.1, COX5AP2, SPINT3, WHAMM, RP5-882O7.4, OR2M7, NPM1P11, RP11-584P21.4, XPOTP1, BIN2, ARHGAP30, AC009948.7, R3HDML, ZDHHC15, P2RX7, SH3GL1P1, KLF12, CRIPTO3, XRCC2, MYO5BP1, RP11-497H16.8, SSC5D, ZNF646, DSG3, TOGARAM1,
CRYBA1, MYO18A, ZNF253, VPS26C, YBX1P10, CTD-2331H12.5, ADRA1A, RP11-356C4.6, RP11-430C7.2, ZSCAN22, AC010522.1, CCDC66, RP4-816N1.8, OR51L1, RP11-501C14.7, CFAP161, MTCYBP16, AC004980.7, TMEM220, RGS17P1, WASHC2EP, RP13-210D15.8, RP11-281O15.7, SPATA31E3P, GSTCD,
AC124944.4, RP11-288K12.1, IGIP, MOV10L1, GAPT, CTD-2375G15.1, SEC14L3, LAMTOR3P2, RP11-562I5.1, AC005086.1, IGHV1OR15-3, SCN3B, AQP6, F2RL3, GSDMB, KCTD16, RP11-557F20.2, ZNF101P2, RP11-385D13.1, ZNF727, RP11-110J1.2, PARN, RPS26P3, SNIP1, PARP4P1,
CHRM3, LCK, HNRNPA1P51, OR4F13P, AMACR, AC008268.2, ART3, ASB9, KIR2DS4, ADGRF3, RP11-573M3.3, ZSCAN30, IGFBP5, RP11-5N19.3, RP11-618P17.4, ZNF708, RP11-429A20.2, MFRP, CXCR6, ZNF587, ZNF382, RP1-292B18.1, CELF4, GP1BA, CTD-2192J16.22,
TMEM168, RP11-346E8.1, IFT88, CTD-2311B13.10, DGKI, ANKRD45, RP11-597D13.7, WFDC12, GPR156, OR2Q1P, HCG27, ZNF280A, HRH4, HNRNPA1P74, ZNF774, ZCCHC4, RP11-325E14.5, KRT17P2, RPL7P35, NOSTRIN, UBTFL8, KCNJ2, CPT2, CERT1, CTAGE3P,
PHB1P15, LRRC23, RP4-809F18.1, ZNF610, ZNF134, ZNF225, PSMD10P1, ZNF321P, AC073091.2, MACO1, ATAD2B, ASXL3, AC078899.1, PCF11, SLC71A3P, NADK2, ZNF814, RP11-77K12.5, HSPD1P16, LPAR4, ASH1L, MDM4, POTEI, STARD9, PRR15,
RP11-324H7.1, CARINH, ZC3H11B, PPP2R5E, MROH7-TTC4, TIMM21, MTAPP2, LGSN, RP11-293B20.2, BAGE2, KCNK9, KNTC1, SLC16A10, RP11-548K12.6, SHISA9, OPRM1, DCDC1, ANKAR, CACNA1D, ZNF75D, OR1S2, TAFA1, NBPF26, UBE3B, CCDC144A

Transcription factor: ZNF417 (zinc finger protein 417)
